Alzheimer's disease
Homo sapiens, Harmonizome dataset ClinVar Gene-Phenotype Associations

A tauopathy that results in progressive memory loss, impaired thinking, disorientation, and changes in personality and mood starting and leads in advanced cases to a profound decline in cognitive and physical functioning and is marked histologically by the degeneration of brain neurons especially in the cerebral cortex and by the presence of neurofibrillary tangles and plaques containing beta-amyloid. It is characterized by memory lapses, confusion, emotional instability and progressive loss of mental ability. (Human Disease Ontology, DOID_10652)

Link: http://www.omim.org/entry/104300
Set type: phenotype
Association: gene-phenotype associations by crowd-sourced curation
Measurement: genetic association by literature curation

Genes (1):
- APP (amyloid beta precursor protein)
